Phenotype: Nonprogressive visual loss
Species: Homo sapiens
Database: Human Phenotype Ontology gene annotations
Identifier: HP:0200068
Parent terms: is a Visual loss

Genes with this phenotype in their diseases (2):
- NBAS (NBAS subunit of NRZ tethering complex): short stature-optic atrophy-Pelger-Huët anomaly syndrome (OMIM:614800)
- BTD (biotinidase): Biotinidase deficiency (ORPHA:79241, occasional)
